GO term: IMP cyclohydrolase activity
Species: Homo sapiens
Database: Gene Ontology annotations
Description: Catalysis of the reaction: IMP + H2O = 5-formamido-1-(5-phosphoribosyl)imidazole-4-carboxamide.
Identifier: GO:0003937
Parent terms: is a cyclohydrolase activity
Aspect: molecular function
Evidence codes: EXP inferred from experiment; IBA biological aspect of ancestor; IDA direct assay; IEA electronic annotation; TAS traceable author statement

Genes annotated directly (1):
- ATIC (5-aminoimidazole-4-carboxamide ribonucleotide formyltransferase/IMP cyclohydrolase): enables, EXP PMID:11948179; EXP PMID:14756554; IDA PMID:26588576; TAS PMID:8567683; 2 more
